subacute delirium
Homo sapiens, Alliance of Genome Resources disease annotations

A disorder characterized by CONFUSION; inattentiveness; disorientation; ILLUSIONS; HALLUCINATIONS; agitation; and in some instances autonomic nervous system overactivity. It may result from toxic/metabolic conditions or structural brain lesions. (From Adams et al., Principles of Neurology, 6th ed, pp411-2)

Identifier: DOID:8645
Synonyms: delirium; Delirium of Mixed Origin; Mixed Origin Delirium; mixed origin deliriums; subacute deliriums
Parent terms: is a cognitive disorder; is a substance-induced psychosis; is a Confusion
Evidence codes: IDA direct assay; IEA electronic annotation; IEP expression pattern

Associated genes (32):
- ACHE (acetylcholinesterase (Yt blood group)): implicated, IDA PMID:8043620
- AGER (advanced glycosylation end-product specific receptor): marker via orthology, IEA based on Ager (Rno)
- AGTR1 (angiotensin II receptor type 1): marker via orthology, IEA based on Agtr1a (Rno), Agtr1b (Rno)
- AKT1 (AKT serine/threonine kinase 1): marker via orthology, IEA based on Akt1 (Rno)
- APP (amyloid beta precursor protein): marker via orthology, IEA based on App (Rno) | marker, IEP PMID:35317728
- BACE1 (beta-secretase 1): implicated via orthology, IEA based on Bace1 (Rno)
- BAX (BCL2 associated X, apoptosis regulator): marker via orthology, IEA based on Bax (Rno)
- BCL2 (BCL2 apoptosis regulator): marker via orthology, IEA based on Bcl2 (Rno)
- BDNF (brain derived neurotrophic factor): marker via orthology, IEA based on Bdnf (Rno) | marker, IEP PMID:29599834
- CASP3 (caspase 3): marker via orthology, IEA based on Casp3 (Rno)
- CREB1 (cAMP responsive element binding protein 1): implicated via orthology, IEA based on Creb1 (Rno)
- GDNF (glial cell derived neurotrophic factor): marker, IEP PMID:28918204 | implicated via orthology, IEA based on Gdnf (Rno)
- HMGB1 (high mobility group box 1): marker via orthology, IEA based on Hmgb1 (Rno)
- HTR1A (5-hydroxytryptamine receptor 1A): marker via orthology, IEA based on Htr1a (Rno)
- IGF1 (insulin like growth factor 1): marker, IEP PMID:35317728 | implicated via orthology, IEA based on Igf1 (Rno)
- IGFBP7 (insulin like growth factor binding protein 7): marker, IEP PMID:25543030
- IL1B (interleukin 1 beta): implicated via orthology, IEA based on Il1b (Rno)
- IL1RN (interleukin 1 receptor antagonist): implicated, IDA PMID:23077050
- IL6 (interleukin 6): marker via orthology, IEA based on Il6 (Rno)
- IREB2 (iron responsive element binding protein 2): marker via orthology, IEA based on Ireb2 (Rno)
- MAPK1 (mitogen-activated protein kinase 1): implicated via orthology, IEA based on Mapk1 (Rno)
- MAPK3 (mitogen-activated protein kinase 3): implicated via orthology, IEA based on Mapk3 (Rno)
- MIR320A (microRNA 320a): implicated via orthology, IEA based on Mir320a (Rno) | marker, IEP PMID:35317728
- NGF (nerve growth factor): implicated, IDA PMID:30481505 | marker via orthology, IEA based on Ngf (Rno) | marker, IEP PMID:29599834
- NR3C1 (nuclear receptor subfamily 3 group C member 1): implicated via orthology, IEA based on Nr3c1 (Rno)
- NR3C2 (nuclear receptor subfamily 3 group C member 2): implicated via orthology, IEA based on Nr3c2 (Rno)
- NTRK2 (neurotrophic receptor tyrosine kinase 2): marker via orthology, IEA based on Ntrk2 (Rno)
- PIK3CB (phosphatidylinositol-4,5-bisphosphate 3-kinase catalytic subunit beta): marker via orthology, IEA based on Pik3cb (Rno)
- TLR2 (toll like receptor 2): marker via orthology, IEA based on Tlr2 (Rno)
- TLR4 (toll like receptor 4): marker via orthology, IEA based on Tlr4 (Rno)
- TNF (tumor necrosis factor): marker via orthology, IEA based on Tnf (Rno)
- TPH2 (tryptophan hydroxylase 2): marker via orthology, IEA based on Tph2 (Rno)
